# UDP-alpha-D-glucose metabolic process

Organism: Aspergillus nidulans FGSC A4
Source: Gene Ontology annotations
Aspect: biological process
Evidence codes: IBA biological aspect of ancestor; IEA electronic annotation

The chemical reactions and pathways involving UDP-alpha-D-glucose, a substance composed of alpha-D-glucose in glycosidic linkage with uridine diphosphate.

Genes annotated directly (1):
- ugp1 (UTP glucose-1-phosphate uridylyltransferase): involved in, IBA; IEA

Further genes annotated to more specific terms (1):
- ANIA_04623 (putative UDP-glucose:glycoprotein glucosyltransferase)

Identifier: GO:0006011
Synonyms: UDP-glucose metabolism
Parent terms: is a nucleotide-sugar metabolic process
Child terms with annotated genes: UDP-glucosylation (1)
